GO term: 3'-5'-RNA exonuclease activity
Species: Dictyostelium discoideum
Database: Gene Ontology annotations
Description: Catalysis of the sequential cleavage of mononucleotides from a free 3' terminus of an RNA molecule.
Identifier: GO:0000175
Synonyms: 3'-5' exoribonuclease activity; 3'-5'-exoribonuclease activity
Parent terms: is a 3'-5' exonuclease activity; is a RNA exonuclease activity, producing 5'-phosphomonoesters
Child terms with annotated genes: poly(A)-specific ribonuclease activity (4); exoribonuclease II activity (1); poly(U)-specific exoribonuclease activity, producing 3' uridine cyclic phosphate ends (1)
Aspect: molecular function
Evidence codes: IBA biological aspect of ancestor; IEA electronic annotation

Genes annotated directly (3):
- DDB_G0268186 (hypothetical protein): enables, IBA; IEA
- DDB_G0279967 (UPF0406 family protein): enables, IEA
- DDB_G0293614 (hypothetical protein): enables, IBA; IEA

Genes annotated directly: enables, IEA; IBA (5):
- DDB_G0278757 (hypothetical protein)
- eriA (RNA exonuclease)
- exosc10 (3'-5' exonuclease)
- rexo2-1 (RNA exonuclease 2)
- rexo2-2 (RNA exonuclease 2)

Genes annotated directly: enables, IBA (11):
- DDB_G0288469 (hypothetical protein)
- DDB_G0292932 (hypothetical protein)
- DDB_G0287979 (hypothetical protein)
- exdl2A (3'-5' exonuclease domain-containing protein)
- DDB_G0274351 (5'-3' exonuclease domain-containing protein)
- DDB_G0285435 (hypothetical protein)
- DDB_G0285657 (hypothetical protein)
- exdl2B (3'-5' exonuclease domain-containing protein)
- DDB_G0272748 (hypothetical protein)
- DDB_G0275089 (hypothetical protein)
- DDB_G0286697 (hypothetical protein)

Further genes annotated to more specific terms (4):
- DDB_G0285269 (CAF1 family protein)
- pan2 (WD40-like domain-containing protein)
- DDB_G0284217 (CAF1 family protein)
- DDB_G0285991 (hypothetical protein)
